Organism: Homo sapiens
Source: ChEA3 tissue library, prostate
Content: genes co-expressed with the factor in samples of this tissue

Co-expressed genes (300):
FXYD2, SLX1A, UGT1A6, SLC9A3, ANXA8L1, CTD-2135J3.4, CASP1, NOTCH1, THSD1, KLK5, IFITM10, CTB-60B18.23, HOXD11, HOXA7, ANKRD20A18P, TSLP, RP11-736N17.9, FBXO2, CHADL, CTD-2116N17.1, CORO6, SAA1, IFNWP19, ATP13A5, SIRPA,
CGB7, SCPEP1, SLC1A3, TFCP2L1, FZD10, CDKN2B, DAB2IP, C1QTNF5, RP11-295K3.1, GPR68, ARL4D, TBC1D2, LGR5, STX10, SULT1A3, PYCARD, RPSAP41, SPINK7, STARD5, MT1X, CYBA, NTF4, CHMP4A, LTBP2, HEG1,
TPST2, SLX1B, UGT2B7, KCNE5, MRC2, HOXB4, FAM25BP, RP11-145E5.5, NINJ2, RP11-404P21.9, HMGB3P20, SAA2-SAA4, TMEM265, ANXA8, SULT1A2, HCAR2, CALML3, TRIOBP, AP002884.2, AKR1B10, RAET1G, IL6, ITGB6, MICE, RP1-172H20.4,
REP15, AGAP13P, TMEM102, HOMER3, PLK2, MMP14, ADAD2, AC007228.8, RPS4XP16, LPAR5, RP11-141C7.5, AC073135.8, CICP6, RP13-33H18.1, CICP4, DFFBP1, NUDT7, CTD-2285G11.1, HOXA6, RP13-210D15.4, CAPN3, ADGRG3, CSPG4P13, CTD-2666L21.1, MRPS31P4,
CTD-2313N18.7, NLRP3P1, SLC7A5, AC093724.2, MRAP, PFN1P3, CD99P1, CTD-2547E10.6, SPATA20P1, MRPL35P3, WFIKKN2, RP11-236F9.2, RP11-508N22.9, IGKJ2, KIZ, EEF1DP2, SMIM2, RP11-100G15.10, CDRT15, GOLGA8O, ENDOU, AC093063.2, CSH1, AC005779.2, RP11-81A22.5,
TSSK1B, ESRRAP2, PPP1R2P1, AC004381.8, TENM3, PYY2, CHST4, IL21, ALPI, GLUD1P6, RP11-697N18.3, RP11-382B18.5, RP11-15B24.3, AC010642.2, REG3A, OR6E1P, GS1-259H13.13, RAB40AL, GOLGA8M, ZBTB45P1, BPIFB9P, AC025263.3, LDC1P, RP11-157L3.6, PTCHD3P1,
PARP4P3, IDI2, RP11-433C9.3, CSH2, RP11-23J9.6, RP11-65B7.2, CLDN34, XX-FW81066F1.2, RP1-172N19.1, RP11-1221G12.2, RP11-343C2.7, RP13-228J13.10, FAM238A, RP4-614O4.11, UBE2Q2P16, OR8T1P, TCAF2P1, RP11-403P17.5, RP11-506K19.1, SIGLEC6, RP5-937E21.8, SIGLEC22P, AC055876.1, RP11-77K12.5, IDSP1,
CTD-2649C14.1, GOLGA2P2Y, RP11-727A23.8, RP11-536C10.20, RP11-192I24.1, OR5BT1P, DEFB131A, RP11-303G3.6, DEFB109B, MTTP, IGKJ1, RP11-123K3.4, RP11-214K3.25, ANKFN1, BMS1P21, RP11-481L19.3, RP11-403I13.4, RP11-193F5.4, RP11-586K12.13, CSPG4P5, RP11-885B4.2, UBE2Q2P6, CLEC20A, ARSLP1, CTXN2,
GS1-600G8.4, RP11-605P22.1, BMS1P7, PGA5, C5orf67, CCL27, RP11-369J21.13, PKD1L3, AC003682.17, HSFY2, LILRA4, ENPP7P7, CYP4F25P, OR7E101P, RP11-182J1.14, TMEM247, RPL23AP51, RP4-809F18.1, AL365273.1, RP11-392E22.5, ANTXRLP1, RP11-215A19.2, RP11-407P15.1, XXBAC-BPG181B23.6, RP11-844P9.2,
DEFB109D, AC023908.1, RP11-402G3.5, KLF17P2, GS1-124K5.8, LGALS17A, RP11-795F19.5, UBE2Q2P11, SPDYE18, TBC1D26, RBMY2BP, CCDC33, NRN1L, DMBT1, RP11-23J9.7, AC114737.3, ANKRD62P1, TRGV1, MIPEPP3, GAD1, LINC00674, ACKR5, PTP4A1P6, RP13-210D15.9, TRDC,
PPP1R2P4, AP005242.1, OR2A1, CYP2G1P, KIAA0040, GPR79P, SMURF2P1, PPP1R13L, RP11-1223D19.1, IFITM4P, MRPL42P4, ENPP7P3, ULK4P1, FAM74A3, BCRP7, RPL23AP11, OR5E1P, RP11-342A23.1, BMS1P3, OR7E12P, RP11-727A23.1, RP11-17M15.2, RP11-474N8.9, ENPP7P1, RP11-64D22.5,
NBDY, INHCAP, RP11-98L5.5, RP11-403F21.4, RP11-69H7.2, PGBD4P3, NR2E3, RP11-741G21.1, RP11-536C10.12, CYP4A26P, AC016582.2, ZNF705A, CYP4F24P, OR5BK1P, HCG27, TRGV5, C3orf85, AC090774.2, RP11-343C2.9, RPL13P6, RP11-551L14.8, RP11-212P7.1, ABCB1, FGF10, ENPP7P4

Transcription factor: FOXC2 (forkhead box C2)
